# neuroblast NB2-3

Organism: Drosophila melanogaster
Source: Alliance of Genome Resources curated wild-type expression

Neuroblast that delaminates at S5 and produces a primary lineage, of approximately 10 neurons, in thoracic segments only (Schmid et al., 1999; Birkholz et al., 2013; Lacin and Truman, 2016; Urbach et al., 2016). These primary neurons are mainly immature motor neurons that will connect to muscle targets in the adult (Lacin and Truman, 2016). In abdominal hemisegments it can be observed at embryonic stage 17, but it either does not divide or all progeny die (Schmid et al., 1999). In the larva, it resumes proliferation in all thoracic segments and generates postembryonic lineage 15, consisting of a large number of leg motor neurons and glia (Lacin and Truman, 2016).

Genes expressed here (8):
- cas (castor): (embryonic stage 11, in situ reporter) PMID:1339340; (embryonic stage, RNA in situ) PMID:1339340
- Dr (Drop): (embryonic stage, immunohistochemistry) PMID:26975248; (larval stage, immunohistochemistry) PMID:26975248
- exex (extra-extra): (embryonic stage, immunohistochemistry) PMID:26975248
- H15 (H15): (embryonic stage, immunohistochemistry) PMID:26975248; (larval stage, immunohistochemistry) PMID:26975248
- HGTX (HGTX): (embryonic stage, immunohistochemistry) PMID:26975248
- hkb (huckebein): (embryonic stage 10, in situ reporter) PMID:1295739; (embryonic stage 10, in situ reporter) PMID:8372355; 3 more
- mirr (mirror): (embryonic stage, in situ reporter) PMID:26975248; (larval stage, in situ reporter) PMID:26975248
- svp (seven up): (embryonic stage 11, in situ reporter) PMID:1295739

Identifier: FBbt:00001421
Synonyms: lineage 15 neuroblast; lineage NB2-3 neuroblast; NB 15; neuroblast 15; neuroblast NB2-3
Parent terms: is a stage 5 neuroblast; is a neuroglioblast; is a segmentally-repeated neuroblast
